Gene list: MEF2A_K562_hg19_2
Species: Homo sapiens
Database: Harmonizome dataset ENCODE Transcription Factor Binding Site Profiles
Set type: transcription factor binding site profile
Association: gene-transcription factor binding site profile associations by binding of transcription factor near transcription start site of gene in cell line
Measurement: transcription factor DNA-binding by ChIP-seq

Genes (457):
FOXO3, RFX1, TRAPPC4, ADAT2, SOHLH2, C12orf57, LZTS2, STX16, DUSP16, GADD45A, PHF21A, SLC9A1, PPP1R15A, MFSD2B, RPS20, TTI2, TAS2R13, MUC1, METAP1, FHL2, H4C2, RPL11, HNRNPUL1, CALHM5, PTH2,
NUP88, RNU12, TPST2, ANKRD40, MIR548H2, H4C5, EMC3, C2orf81, KLHL30, SDE2, RPS25, ART1, C10orf71, MALAT1, H1-4, DCAF5, RINT1, RCOR2, KLF7, KLHL40, CARHSP1, RPS12, FBXO22, TRIM41, LRRC37A3,
SNORA78, SLC2A4, IFNAR2, HELQ, MIR3189, SNORD54, SLC25A21, TOR4A, MRPS30, VPS45, HMGXB3, SNORA70, MYL3, TPTEP1, INTS12, TMEM79, MIR3191, CDK12, JUN, ZC3H4, MIR92B, MIR1284, DMTF1, NEAT1, TRAF6,
H2BC14, H2AC6, DSTYK, MIR142, PPARD, RNF217, LRRC57, VPS29, PLEC, PRECSIT, ZBTB40, TBL1XR1, EEFSEC, ZNF451, MYBPHL, OR2L13, SLC25A15, RNF146, H4C4, UBE2F, TPRKB, TMEM242, HMGA1, DPY19L4, B3GLCT,
ERCC6L2, LOC644656, HAUS2, OR52A1, CILP, PCNP, HSPB1, H2BC4, ACADM, SEPT5-GP1BB, TMEM60, XK, H2AC14, ATP2C1, NCBP1, ZNF3, SPATA2, RCC1, ANAPC5, DNAJC9, H4C3, STAR, CAB39, LOC100507053, LINC02913,
ZSCAN12, EIF4EBP1, ADARB1, SLC39A10, SYNPO2L, SELENOW, LOC145783, ZNF391, PPIH, MAD2L1BP, UQCC6, EIF2D, SV2A, KLHL12, KIAA0753, MIR1205, ATL2, HEATR5A, SNORD101, FAM3C, SPRED2, HIRA, CHAF1A, RPS2, H2AC13,
SUPT7L, TARS2, ELOVL6, H2BC15, PPBPP2, BMPR1A, ZNF669, DNAJB12, SMG8, RAB3A, KLHL18, EXOC3L4, ADGRD1, CTSC, ARHGEF12, ERRFI1, PRELID3A, TNNI3, POLDIP3, PYY2, MIR148B, SYT11, PARP1, SF3A3, TCP11L2,
H2BC21, COQ4, SPAG5, LOC647323, CTNNB1, NOL7, ANKRD34A, HEXA, TRUB2, SNHG4, SNORD58A, PIAS1, EZH1, RHOT1, GSTCD, ZNF503-AS1, SNHG3, MIR4638, RPS7, AGBL5, H2AC4, DNAJB4, HDAC5, RPRD1B, LAMP1,
NDUFB7, CAMTA1, SHLD1, TSPAN1, CNOT10, FEM1B, THSD1P1, GPR137, SSR1, CAND2, CACTIN-AS1, YWHAH-AS1, TOB2, TRIM52, MED18, KANSL3, ADH5, RHEB, BAD, METTL25, ERCC6L2-AS1, NPAS4, MRPS18C, RPL37, ECPAS,
SSR4P1, KLHDC8B, MRPL39, ATP8B2, MIR3684, SLC4A1AP, TSTD2, CCDC59, CYCS, CEP85L, AURKAIP1, IFT46, PTMS, SPHK1, CPSF1, CDIPT, INTS14, HBD, SLC9A8, SEMA4B, COPS4, H2BC5, PICALM, ZCWPW1, OFD1,
SREK1, PLA2G12A, CCNL1, NAV1, TTI1, NEURL2, MIR3687-1, WDR74, SUPT4H1, TSPOAP1, ZNF436-AS1, TUBA1B, LYPLA2, IGF2BP3, MDC1, SLC35G2, ARMCX6, USP6NL, RANBP1, JPX, RCAN1, IKBIP, H3C2, MYLK3, ARL15,
HMGN4, DYRK1B, COX16, DZIP1L, MIR4766, CMTM6, DNAJC9-AS1, DACT3, DUSP13B, MOB1B, VPS33A, MIR3656, PRDX1, DUSP8, LOC286367, RAB5A, C19orf48P, STX10, SNAI3, CDC37L1, CLDN12, SAMD8, FH, GATAD1, HEXA-AS1,
KLHL24, ADCK5, CKB, LPXN, WDR70, TTC9B, RNU4ATAC, MRPL40, NFE2L2, RBM28, TSR3, SLC20A2, MIR4492, H2AC21, SNAP25, SPAG5-AS1, RCSD1, SH3GL1, ZNF24, BCL9L, STX16-NPEPL1, TCF12, WEE1, CTSA, IER2,
GNPTG, GTPBP2, LINC00339, NDUFS7, PRPSAP1, TLR5, LOC642236, ZFP91, TBL1X, RPL35A, BAX, SNHG9, CCDC71L, MDH2, KLF6, APAF1, ZFAND5, OXR1, FAM184A, ATP6V0CP3, GP6, TIGD6, DLEU2, TXNDC17, NFX1,
LIG3, NR4A3, MEF2A, SMG5, TRMT2A, RHOB, FCRLA, GTF3C3, MED23, RAD9B, PEX3, DDN, METTL5, TRAPPC2, APOBEC3B, LHX3, MIR663A, ANKRD13A, SLC39A13, ZNF143, LOC157273, KMT2E, MARCHF8, SNORA64, MFGE8,
VTRNA1-2, ZFP91-CNTF, DYRK1A, IDH2, GRPEL2, PHTF2, SPINK4, NUDT5, H2AC15, RAD51AP2, RPAIN, PITHD1, PLEKHG4, RAPGEF6, SPRY2, ASB15, MYO18B, ANKRD30BL, DIRAS1, CDC123, LINC00273, GDF15, DEPP1, DDIT4, SLC41A1,
SSBP1, FSD2, CRTAP, H3C10, KCNC3, NTAN1, POLG, SPATA24, SMCO1, RPL17-C18orf32, SAGE1, MATR3, SP2, CS, MIR3190, GP1BB, MIR1286, SNORD58B, MAFA, C2CD2L, MAP1LC3B2, SLC25A23, DNAJB2, H2AC20, LOC100507346,
HSP90AB1, SLC39A14, ORMDL3, POLR2M, MEPCE, CYTH1, UBE2F-SCLY, RRP12, ZNF436, MIR3648-1, ZBED5, TOMM40L, KLF11, STYXL1, FKBP8, RNU11, HUS1B, TMED1, RPLP1, DIAPH1, HEXIM1, USP32, RPL17, EGR1, KIF9,
MRAS, VWDE, NR4A2, TMEM259, TFAM, YWHAH, RBM39
